Delayed puberty
Homo sapiens, Human Phenotype Ontology gene annotations

Passing the age when puberty normally occurs with no physical or hormonal signs of the onset of puberty.

Identifier: HP:0000823
Synonyms: Delayed pubertal development; Delayed pubertal growth; Pubertal delay
Parent terms: is a Growth delay; is a Puberty and gonadal disorders
Child terms with annotated genes: Delayed menarche (25); Delayed thelarche (2)

Genes with this phenotype in their diseases (201):
- PROK2: Kallmann syndrome (ORPHA:478, very frequent); Normosmic congenital hypogonadotropic hypogonadism (ORPHA:432, frequent)
- SEMA3E: CHARGE syndrome (ORPHA:138, very frequent)
- TAC3: Normosmic congenital hypogonadotropic hypogonadism (ORPHA:432, frequent)
- FSHR: 46,XX gonadal dysgenesis (ORPHA:243, very frequent)
- FIGLA: 46,XX gonadal dysgenesis (ORPHA:243, very frequent)
- PWAR1: Prader-Willi syndrome (OMIM:176270, frequent)
- CARS1: microcephaly, developmental delay, and brittle hair syndrome (OMIM:618891, 1/4)
- SOX9: 46,XY partial gonadal dysgenesis (ORPHA:251510, frequent)
- SLC29A3: H syndrome (ORPHA:168569, very frequent)
- SNORD115-1: Prader-Willi syndrome (OMIM:176270, frequent)
- PRDM13: cerebellar dysfunction, impaired intellectual development, and hypogonadotropic hypogonadism (OMIM:619761, 3/3)
- G6PC1: glycogen storage disease due to glucose-6-phosphatase deficiency type IA (OMIM:232200)
- WWOX: 46,XY partial gonadal dysgenesis (ORPHA:251510, frequent)
- ZBTB20: Primrose syndrome (OMIM:259050, 1/2)
- POU1F1: Combined pituitary hormone deficiencies, genetic forms (ORPHA:95494, occasional)
- NUP107: 46,XX gonadal dysgenesis (ORPHA:243, very frequent)
- ENTPD1 (ectonucleoside triphosphate diphosphohydrolase 1): Autosomal recessive spastic paraplegia type 64 (ORPHA:401810, frequent); hereditary spastic paraplegia 64 (OMIM:615683)
- SMPD1: Chronic visceral acid sphingomyelinase deficiency (ORPHA:77293, frequent)
- BRCC3: Moyamoya angiopathy-short stature-facial dysmorphism-hypergonadotropic hypogonadism syndrome (ORPHA:280679, frequent)
- TBX3: Ulnar-mammary syndrome (ORPHA:3138, frequent); ulnar-mammary syndrome (OMIM:181450, 1/3)
- POLR3H: 46,XX gonadal dysgenesis (ORPHA:243, very frequent)
- CYP11A1: Inherited isolated adrenal insufficiency due to partial CYP11A1 deficiency (ORPHA:289548, very frequent); 46,XY difference of sex development-adrenal insufficiency due to CYP11A1 deficiency (ORPHA:168558, very frequent)
- SOX11: intellectual developmental disorder with microcephaly and with or without ocular malformations or hypogonadotropic hypogonadism (OMIM:615866, 1/2)
- NIPBL: Cornelia de Lange syndrome (ORPHA:199, occasional)
- ALX4: Potocki-Shaffer syndrome (ORPHA:52022, occasional)
- STAT1 (signal transducer and activator of transcription 1): autoimmune enteropathy and endocrinopathy - susceptibility to chronic infections syndrome (OMIM:614162, occasional); STAT1-related autoimmune enteropathy and endocrinopathy-susceptibility to chronic infections syndrome (ORPHA:391487, frequent)
- SEMA3A: Kallmann syndrome (ORPHA:478, very frequent)
- MKRN3-AS1: Prader-Willi syndrome (OMIM:176270, frequent)
- LMNA: Atypical Werner syndrome (ORPHA:79474, very frequent)
- DIAPH1: Progressive microcephaly-seizures-cortical blindness-developmental delay syndrome (ORPHA:477814, occasional)
- PHKG2: Glycogen storage disease due to liver phosphorylase kinase deficiency (ORPHA:264580, occasional)
- EMX2: Kallmann syndrome (ORPHA:478, very frequent); Normosmic congenital hypogonadotropic hypogonadism (ORPHA:432, frequent)
- KISS1: Normosmic congenital hypogonadotropic hypogonadism (ORPHA:432, frequent)
- POR: Congenital adrenal hyperplasia due to cytochrome P450 oxidoreductase deficiency (ORPHA:95699, occasional)
- DCC: Kallmann syndrome (ORPHA:478, very frequent)
- PUS1: Mitochondrial myopathy and sideroblastic anemia (ORPHA:2598, frequent); myopathy, lactic acidosis, and sideroblastic anemia 1 (OMIM:600462)
- TBC1D20: Micro syndrome (ORPHA:2510, very frequent)
- ZFX: intellectual developmental disorder, X-linked, syndromic 37 (OMIM:301118, 2/11)
- PGM1: PGM1-congenital disorder of glycosylation (OMIM:614921, 2/19)
- LHB: hypogonadotropic hypogonadism 23 with or without anosmia (OMIM:228300)
- NDP: Norrie disease (ORPHA:649, occasional)
- ESR1: estrogen resistance syndrome (OMIM:615363, 1/1)
- EIF2S3: MEHMO syndrome (OMIM:300148)
- NR5A1: 46,XY partial gonadal dysgenesis (ORPHA:251510, frequent); 46,XX gonadal dysgenesis (ORPHA:243, very frequent)
- SNORD116-1: Prader-Willi syndrome (OMIM:176270, frequent)
- CTNNB1: Craniopharyngioma (ORPHA:54595, occasional)
- PSMC3IP: 46,XX gonadal dysgenesis (ORPHA:243, very frequent); ovarian dysgenesis 3 (OMIM:614324, 3/3)
- TRA2B: Ramond-Elliott neurodevelopmental syndrome (OMIM:621421, 1/1)
- GHR: Short stature due to partial GHR deficiency (ORPHA:314802, occasional); Laron syndrome (ORPHA:633, frequent)
- FEZF1 (FEZ family zinc finger 1): Kallmann syndrome (ORPHA:478, very frequent)
- HESX1: Pituitary stalk interruption syndrome (ORPHA:95496, frequent); Combined pituitary hormone deficiencies, genetic forms (ORPHA:95494, occasional); Kallmann syndrome (ORPHA:478, very frequent)
- EXT2: Potocki-Shaffer syndrome (ORPHA:52022, occasional)
- TCF12 (transcription factor 12): hypogonadotropic hypogonadism 26 with or without anosmia (OMIM:619718)
- MAGEL2: Prader-Willi syndrome due to maternal uniparental disomy of chromosome 15 (ORPHA:98754, frequent); Prader-Willi syndrome (OMIM:176270, frequent); Prader-Willi syndrome due to paternal deletion of 15q11q13 type 2 (ORPHA:177904, frequent); 1 more
- NDNF (neuron derived neurotrophic factor): Kallmann syndrome (ORPHA:478, very frequent)
- VPS13B: Cohen syndrome (OMIM:216550); Cohen syndrome (ORPHA:193, frequent)
- ATM: ataxia telangiectasia (OMIM:208900); Ataxia-telangiectasia (ORPHA:100, very frequent)
- WDR11: Pituitary stalk interruption syndrome (ORPHA:95496, frequent); Kallmann syndrome (ORPHA:478, very frequent); Normosmic congenital hypogonadotropic hypogonadism (ORPHA:432, frequent)
- CUL4B: intellectual developmental disorder, X-linked, syndromic, Cabezas type (OMIM:300354)
- VAMP7: 46,XY partial gonadal dysgenesis (ORPHA:251510, frequent)
- PTRH2: Infantile multisystem neurologic-endocrine-pancreatic disease (ORPHA:456312, occasional); neurologic, endocrine, and pancreatic disease, multisystem, infantile-onset 1 (OMIM:616263, very rare)
- GBA1: Gaucher disease type 3 (ORPHA:77261, frequent); Gaucher disease type 1 (ORPHA:77259, very frequent)
- DUSP6: Kallmann syndrome (ORPHA:478, very frequent); Normosmic congenital hypogonadotropic hypogonadism (ORPHA:432, frequent)
- NHLH2: Normosmic congenital hypogonadotropic hypogonadism (ORPHA:432, frequent)
- LEPR (leptin receptor): obesity due to leptin receptor gene deficiency (OMIM:614963, 3/3)
- WT1: 46,XY partial gonadal dysgenesis (ORPHA:251510, frequent)
- ZFPM2: 46,XY partial gonadal dysgenesis (ORPHA:251510, frequent)
- GLI2: Combined pituitary hormone deficiencies, genetic forms (ORPHA:95494, occasional)
- MSH4: 46,XX gonadal dysgenesis (ORPHA:243, very frequent)
- FGFR1: Kallmann syndrome (ORPHA:478, very frequent); Normosmic congenital hypogonadotropic hypogonadism (ORPHA:432, frequent); hypogonadotropic hypogonadism 2 with or without anosmia (OMIM:147950, 6/8)
- SOX3: Non-acquired panhypopituitarism (ORPHA:90695, occasional)
- OCRL: Oculocerebrorenal syndrome of Lowe (ORPHA:534, occasional)
- SOX10: Kallmann syndrome (ORPHA:478, very frequent)
- MAP3K1: 46,XY partial gonadal dysgenesis (ORPHA:251510, frequent)
- SMC1A: Cornelia de Lange syndrome (ORPHA:199, occasional)
- MAU2: Cornelia de Lange syndrome (ORPHA:199, occasional)
- PCSK1: Obesity due to prohormone convertase I deficiency (ORPHA:71528, occasional)
- HBB (hemoglobin subunit beta): Beta-thalassemia major (ORPHA:231214, occasional); Unstable beta globin chain variant disease (ORPHA:231226, occasional)
- EIF5A: Faundes-Banka syndrome (OMIM:619376, 1/7)
- CYB5A: 46,XY difference of sex development due to isolated 17,20-lyase deficiency (ORPHA:90796, very frequent)
- RRM2B: Kearns-Sayre syndrome (ORPHA:480, occasional)
- CLCNKB: Gitelman syndrome (ORPHA:358, occasional)
- SCARB2: Gaucher disease type 1 (ORPHA:77259, very frequent)
- GMNN (geminin DNA replication inhibitor): Meier-Gorlin syndrome 6 (OMIM:616835)
- IL17RD: Kallmann syndrome (ORPHA:478, very frequent)
- PROP1: Combined pituitary hormone deficiencies, genetic forms (ORPHA:95494, occasional); Non-acquired panhypopituitarism (ORPHA:90695, occasional)
- FGD1: Aarskog-Scott syndrome, X-linked (OMIM:305400)
- GNRHR (gonadotropin releasing hormone receptor): Normosmic congenital hypogonadotropic hypogonadism (ORPHA:432, frequent)
- ZSWIM7: ovarian dysgenesis 10 (OMIM:619834, 2/2); 46,XX gonadal dysgenesis (ORPHA:243, very frequent)
- COL7A1 (collagen type VII alpha 1 chain): Autosomal recessive generalized dystrophic epidermolysis bullosa, severe form (ORPHA:79408, occasional); Autosomal recessive generalized dystrophic epidermolysis bullosa, intermediate form (ORPHA:89842, occasional)
- CHD7: CHARGE syndrome (ORPHA:138, very frequent); CHARGE syndrome (OMIM:214800); Kallmann syndrome (ORPHA:478, very frequent); 1 more
- TRIP4: Congenital muscular dystrophy-respiratory failure-skin abnormalities-joint hyperlaxity syndrome (ORPHA:486815, occasional)
- BNC1: 46,XX gonadal dysgenesis (ORPHA:243, very frequent)
- FAM111B: hereditary sclerosing poikiloderma with tendon and pulmonary involvement (OMIM:615704, 2/2)
- GATA4: 46,XY partial gonadal dysgenesis (ORPHA:251510, frequent)
- FOXA2: Combined pituitary hormone deficiencies, genetic forms (ORPHA:95494, occasional)
- HDAC8: Cornelia de Lange syndrome (ORPHA:199, occasional)
- POLR3B: leukodystrophy, hypomyelinating, 7, with or without oligodontia and/or hypogonadotropic hypogonadism (OMIM:607694, very frequent)
- PHF21A: Potocki-Shaffer syndrome (ORPHA:52022, occasional)
- TACR3: Kallmann syndrome (ORPHA:478, very frequent); Normosmic congenital hypogonadotropic hypogonadism (ORPHA:432, frequent)
- CDH23: Prolactinoma (ORPHA:2965, occasional); TSH-secreting pituitary adenoma (ORPHA:91347, occasional)
- AIP: Prolactinoma (ORPHA:2965, occasional)
- FGF8: Kallmann syndrome (ORPHA:478, very frequent); Normosmic congenital hypogonadotropic hypogonadism (ORPHA:432, frequent); hypogonadotropic hypogonadism 6 with or without anosmia (OMIM:612702, 2/8)
- RNU2-2: developmental and epileptic encephalopathy 119 (OMIM:621304, 1/1)
- BMP15: 46,XX gonadal dysgenesis (ORPHA:243, very frequent); ovarian dysgenesis 2 (OMIM:300510, 2/2)
- SNRPN: Prader-Willi syndrome due to maternal uniparental disomy of chromosome 15 (ORPHA:98754, frequent); Prader-Willi syndrome due to paternal deletion of 15q11q13 type 2 (ORPHA:177904, frequent); Prader-Willi syndrome due to paternal deletion of 15q11q13 type 1 (ORPHA:177901, frequent)
- DHX37: 46,XY partial gonadal dysgenesis (ORPHA:251510, frequent)
- SNHG14: Prader-Willi syndrome (OMIM:176270, frequent)
- MKRN3: Prader-Willi syndrome (OMIM:176270, frequent)
- AR: Complete androgen insensitivity syndrome (ORPHA:99429, frequent)
- PWRN1: Prader-Willi syndrome (OMIM:176270, frequent)
- POMC: Obesity due to pro-opiomelanocortin deficiency (ORPHA:71526, occasional)
- FSHB: Isolated follicle stimulating hormone deficiency (ORPHA:52901, very frequent)
- CPE: BDV syndrome (OMIM:619326, 1/3)
- HLA-DQA1: celiac disease (OMIM:212750)
- ANOS1: Kallmann syndrome (ORPHA:478, very frequent)
- SLC37A4: glycogen storage disease Ib (OMIM:232220); glycogen storage disease Ib (OMIM:232240); Glycogen storage disease due to glucose-6-phosphatase deficiency type Ib (ORPHA:79259, occasional)
- GLA: Fabry disease (OMIM:301500); Fabry disease (ORPHA:324, frequent)
- GTF3C3: neurodevelopmental disorder with dysmorphic facies, brain anomalies, and seizures (OMIM:621201, 1/1)
- NR0B1: 46,XY partial gonadal dysgenesis (ORPHA:251510, frequent); X-linked adrenal hypoplasia congenita (OMIM:300200); X-linked adrenal hypoplasia congenita (ORPHA:95702, frequent)
- TGFB2: Camurati-Engelmann disease 2 (OMIM:606631)
- RAB3GAP2: Micro syndrome (ORPHA:2510, very frequent)
- MT-TL1: Kearns-Sayre syndrome (ORPHA:480, occasional)
- FGF17: hypogonadotropic hypogonadism 20 with or without anosmia (OMIM:615270); Kallmann syndrome (ORPHA:478, very frequent); Normosmic congenital hypogonadotropic hypogonadism (ORPHA:432, frequent)
- RNU6ATAC: Mendez-Johnson immunoneurologic syndrome (OMIM:621585, 1/1)
- CYP17A1: 46,XY difference of sex development due to isolated 17,20-lyase deficiency (ORPHA:90796, very frequent); Congenital adrenal hyperplasia due to 17-alpha-hydroxylase deficiency (ORPHA:90793, frequent)
- OCA2: Prader-Willi syndrome due to maternal uniparental disomy of chromosome 15 (ORPHA:98754, frequent); Prader-Willi syndrome due to paternal deletion of 15q11q13 type 2 (ORPHA:177904, frequent); Prader-Willi syndrome due to paternal deletion of 15q11q13 type 1 (ORPHA:177901, frequent)
- SLC12A3: Gitelman syndrome (ORPHA:358, occasional); Gitelman syndrome (OMIM:263800)
- GPR161: Pituitary stalk interruption syndrome (ORPHA:95496, frequent)
- CTNS: nephropathic cystinosis (OMIM:219800)
- MRPS22: 46,XX gonadal dysgenesis (ORPHA:243, very frequent); ovarian dysgenesis 7 (OMIM:618117)
- CCDC141: Kallmann syndrome (ORPHA:478, very frequent)
- SPIDR: 46,XX gonadal dysgenesis (ORPHA:243, very frequent); ovarian dysgenesis 9 (OMIM:619665, 3/3)
- HROB: Ovarian Dysgenesis 11 (OMIM:620897, 1/1)
- RAD21: Cornelia de Lange syndrome (ORPHA:199, occasional)
- TGFB1: Camurati-Engelmann disease (OMIM:131300); Camurati-Engelmann disease (ORPHA:1328, occasional)
- BTK: isolated growth hormone deficiency type III (OMIM:307200, 2/2)
- MEN1: Prolactinoma (ORPHA:2965, occasional)
- RAI1 (retinoic acid induced 1): Smith-Magenis syndrome (ORPHA:819, occasional)
- POF1B: premature ovarian failure 2B (OMIM:300604)
- MT-ATP8 (mitochondrially encoded ATP synthase 8): Kearns-Sayre syndrome (ORPHA:480, occasional)
- KISS1R: Normosmic congenital hypogonadotropic hypogonadism (ORPHA:432, frequent)
- SPRY4: Kallmann syndrome (ORPHA:478, very frequent); Normosmic congenital hypogonadotropic hypogonadism (ORPHA:432, frequent)
- ALDOA: glycogen storage disease due to aldolase A deficiency (OMIM:611881)
- CISD2: Wolfram syndrome (ORPHA:3463, occasional)
- HLA-DQB1: celiac disease (OMIM:212750)
- STAT3: STAT3-related early-onset multisystem autoimmune disease (OMIM:615952, 1/5)
- STAT5B: growth hormone insensitivity syndrome with immune dysregulation 2, autosomal dominant (OMIM:618985); Laron syndrome with immunodeficiency (ORPHA:220465, frequent)
- SRY (sex determining region Y): 46,XY partial gonadal dysgenesis (ORPHA:251510, frequent); 45,X/46,XY mixed gonadal dysgenesis (ORPHA:1772, occasional)
- NF1: 17q11 microdeletion syndrome (ORPHA:97685, occasional)
- GHSR: Short stature due to GHSR deficiency (ORPHA:314811, occasional)
- PYGL: Glycogen storage disease due to liver glycogen phosphorylase deficiency (ORPHA:369, frequent)
- BRAF: Craniopharyngioma (ORPHA:54595, occasional)
- CENPT (centromere protein T): short stature and microcephaly with genital anomalies (OMIM:618702)
- PNPLA6: Oliver-McFarlane syndrome (OMIM:275400)
- USP9X: X-linked female restricted facial dysmorphism-short stature-choanal atresia-intellectual disability (ORPHA:480880, occasional)
- SPTBN1: developmental delay, impaired speech, and behavioral abnormalities (OMIM:619475, 1/29)
- MMP1: Autosomal recessive generalized dystrophic epidermolysis bullosa, severe form (ORPHA:79408, occasional)
- TAF13: intellectual developmental disorder, autosomal recessive 60 (OMIM:617432, 3/3)
- NDN: Prader-Willi syndrome due to maternal uniparental disomy of chromosome 15 (ORPHA:98754, frequent); Prader-Willi syndrome due to paternal deletion of 15q11q13 type 2 (ORPHA:177904, frequent); Prader-Willi syndrome due to paternal deletion of 15q11q13 type 1 (ORPHA:177901, frequent)
- DACT1: Townes-Brocks syndrome (ORPHA:857, occasional)
- NSMF: Normosmic congenital hypogonadotropic hypogonadism (ORPHA:432, frequent)
- GALT: Classic galactosemia (ORPHA:79239, frequent)
- RAB3GAP1: Micro syndrome (ORPHA:2510, very frequent)
- PPP1R15B: microcephaly, short stature, and impaired glucose metabolism 2 (OMIM:616817); Primary microcephaly-mild intellectual disability-young-onset diabetes syndrome (ORPHA:391408, frequent)
- YARS2: Mitochondrial myopathy and sideroblastic anemia (ORPHA:2598, frequent)
- NPAP1: Prader-Willi syndrome (OMIM:176270, frequent)
- INSR: Insulin-resistance syndrome type A (ORPHA:2297, very frequent)
- NONO: intellectual developmental disorder, X-linked, syndromic 34 (OMIM:300967, 2/3); Macrocephaly-intellectual disability-left ventricular non compaction syndrome (ORPHA:466791, occasional)
- ATAD3A: Ocular anomalies-axonal neuropathy-developmental delay syndrome (ORPHA:496790, occasional)
- RAB18: Micro syndrome (ORPHA:2510, very frequent)
- LGR4: delayed puberty, self-limited (OMIM:619613)
- MAP3K7: frontometaphyseal dysplasia 2 (OMIM:617137, occasional)
- GNRH1: hypogonadotropic hypogonadism 12 with or without anosmia (OMIM:614841); Normosmic congenital hypogonadotropic hypogonadism (ORPHA:432, frequent)
- NOTCH2 (notch receptor 2): Hajdu-Cheney syndrome (ORPHA:955, occasional)
- BRD4: Cornelia de Lange syndrome (ORPHA:199, occasional)
- IGFALS: Short stature due to primary acid-labile subunit deficiency (ORPHA:140941, frequent); short stature due to primary acid-labile subunit deficiency (OMIM:615961)
- PTPN11: LEOPARD syndrome 1 (OMIM:151100)
- DCAF17: Woodhouse-Sakati syndrome (ORPHA:3464, very frequent); Woodhouse-Sakati syndrome (OMIM:241080, 1/1)
- LPIN2: Majeed syndrome (OMIM:609628, 1/2)
- HS6ST1: Kallmann syndrome (ORPHA:478, very frequent); Normosmic congenital hypogonadotropic hypogonadism (ORPHA:432, frequent)
- POLR3GL: short stature, oligodontia, dysmorphic facies, and motor delay (OMIM:619234, 2/3)
- PHF6: Borjeson-Forssman-Lehmann syndrome (OMIM:301900)
- HERC2: Prader-Willi syndrome (OMIM:176270, frequent)
- RBM28: ANE syndrome (ORPHA:157954, frequent); ANE syndrome (OMIM:612079, 5/5)
- MSMO1 (methylsterol monooxygenase 1): microcephaly-congenital cataract-psoriasiform dermatitis syndrome (OMIM:616834)
- CDON: Pituitary stalk interruption syndrome (ORPHA:95496, frequent)
- SMC3: Cornelia de Lange syndrome (ORPHA:199, occasional)
- FLRT3: hypogonadotropic hypogonadism 21 with or without anosmia (OMIM:615271); Kallmann syndrome (ORPHA:478, very frequent)
- POLR3A: Tremor-ataxia-central hypomyelination syndrome (ORPHA:447896, frequent); leukodystrophy, hypomyelinating, 7, with or without oligodontia and/or hypogonadotropic hypogonadism (OMIM:607694, very frequent)
- TRMT10A: microcephaly, short stature, and impaired glucose metabolism 1 (OMIM:616033, 1/3); Primary microcephaly-mild intellectual disability-young-onset diabetes syndrome (ORPHA:391408, frequent)
- RPL10: X-linked intellectual disability-cerebellar hypoplasia-spondylo-epiphyseal dysplasia syndrome (ORPHA:459070, occasional)
- SALL1: Townes-Brocks syndrome (ORPHA:857, occasional)
- OTX2 (orthodenticle homeobox 2): Combined pituitary hormone deficiencies, genetic forms (ORPHA:95494, occasional)
- PHKA2: Glycogen storage disease due to liver phosphorylase kinase deficiency (ORPHA:264580, occasional)
- WFS1: Wolfram syndrome (ORPHA:3463, occasional); Wolfram-like syndrome (ORPHA:411590, frequent)
- NLRP3: Muckle-Wells syndrome (ORPHA:575, occasional)
- ROBO1: Pituitary stalk interruption syndrome (ORPHA:95496, frequent)
- ZMPSTE24: Mandibuloacral dysplasia with type B lipodystrophy (ORPHA:90154, occasional)
- LHX4: Pituitary stalk interruption syndrome (ORPHA:95496, frequent); Combined pituitary hormone deficiencies, genetic forms (ORPHA:95494, occasional)
- PROKR2: Pituitary stalk interruption syndrome (ORPHA:95496, frequent); Kallmann syndrome (ORPHA:478, very frequent); Normosmic congenital hypogonadotropic hypogonadism (ORPHA:432, frequent)

Further genes annotated to more specific terms (18):
ALMS1, CBL, DNM1L, KRAS, LZTR1, MRAS, NRAS, PEX10, RAF1, RASA2, RIT1, RRAS, RRAS2, SLC25A13, SOS1, SOS2, SPRED2, STUB1
